Organism: Mus musculus
Source: miEAA, GO Annotations indirect mature

microRNAs (34):
mmu-miR-466k, mmu-miR-204-5p, mmu-miR-200a-3p, mmu-miR-1b-5p, mmu-miR-181a-5p, mmu-miR-466d-5p, mmu-miR-669b-5p, mmu-miR-146b-5p, mmu-miR-466e-3p, mmu-miR-34a-5p, mmu-miR-9-5p, mmu-miR-199a-5p, mmu-miR-466a-3p, mmu-miR-297b-3p, mmu-miR-467f, mmu-miR-324-3p, mmu-miR-138-5p, mmu-miR-3076-5p, mmu-miR-7b-5p, mmu-miR-493-3p, mmu-miR-335-3p, mmu-miR-195a-5p, mmu-miR-466p-3p, mmu-miR-22-3p, mmu-miR-217-5p,
mmu-miR-467g, mmu-miR-466d-3p, mmu-miR-466l-5p, mmu-miR-466f-3p, mmu-miR-466b-3p, mmu-miR-29b-3p, mmu-miR-466i-5p, mmu-miR-466c-3p, mmu-miR-126a-5p

microRNA set: negative regulation of fibroblast apoptotic process (GO:2000270)
